# Meester-Loeys syndrome

Organism: Xenopus laevis
Source: Alliance of Genome Resources disease annotations
Evidence codes: IEA electronic annotation

A syndrome characterized by early-onset aortic aneurysm and dissection in hemizygous males and variable presentation from unaffected to fatal aortic dissection in heterozygous females, as well as facial dysmorphism, connective tissue anomalies, and features of Loeys-Dietz syndrome that has material basis in mutation in BGN on chromosome Xq28.

Associated genes (2):
- bgn.L (biglycan L homeolog): implicated via orthology, IEA based on BGN (Hsa)
- bgn.S (biglycan S homeolog): implicated via orthology, IEA based on BGN (Hsa)

Identifier: DOID:0111861
Synonyms: MRLS
Parent terms: is a X-linked monogenic disease; is a syndrome
